# WAY-227884

Organism: Homo sapiens
Source: Probes & Drugs

Targets (5):
- APOBEC3A (apolipoprotein B mRNA editing enzyme catalytic subunit 3A): biochemical pActivity 4.51
- APOBEC3G (apolipoprotein B mRNA editing enzyme catalytic subunit 3G): biochemical pActivity 4.34
- CTDSP1 (CTD small phosphatase 1): biochemical pActivity 5.39
- POLB (DNA polymerase beta): biochemical pActivity 4.55
- PTPN11 (protein tyrosine phosphatase non-receptor type 11): biochemical pActivity 4.95
